Apoptosis Activator 2
Homo sapiens, DSigDB

Evidence: PubChem bioassay activity

Targets (11):
- STK33 (serine/threonine kinase 33)
- ALDH1A1 (aldehyde dehydrogenase 1 family member A1): Potency 0.0501 uM; Potency 0.0794 uM
- CYP1A2 (cytochrome P450 family 1 subfamily A member 2)
- ALOX15 (arachidonate 15-lipoxygenase): Potency 10.0 uM
- MAPT (microtubule associated protein tau): Potency 14.1254 uM
- CASP9 (caspase 9): IC50_Mean 22.7 uM
- CASP3 (caspase 3): IC50_Mean 22.7 uM
- APAF1 (apoptotic peptidase activating factor 1): IC50_Mean 34.0 uM
- TDP1 (tyrosyl-DNA phosphodiesterase 1): Potency 1.8837 uM; Potency 2.6609 uM
- CYP2D6 (cytochrome P450 family 2 subfamily D member 6 (gene/pseudogene)): Potency 3.9811 uM
- TP53 (tumor protein p53): Potency 6.3096 uM
